GO term: 2-deoxyglucose-6-phosphatase activity
Species: Candida albicans SC5314
Database: Gene Ontology annotations
Description: Catalysis of the reaction: 2-deoxy-D-glucose-6-phosphate + H2O = 2-deoxy-D-glucose + phosphate.
Identifier: GO:0003850
Parent terms: is a sugar-phosphatase activity
Aspect: molecular function
Evidence codes: IBA biological aspect of ancestor; ISS sequence or structural similarity

Genes annotated directly (1):
- DOG1 (2-deoxyglucose-6-phosphatase): enables, ISS PMID:15796987; IBA
